Organism: Homo sapiens
Source: Harmonizome dataset InterPro Predicted Protein Domain Annotations
Set type: protein domain
Association: protein-protein domain associations by sequence similarity to domain signatures
Measurement: association by computational motif search

Genes (39):
GRID2 GPRC6A GRIA3 GRIK2 GRM1 GRM8 GRIA1 GRIK5 GUCY2C GRIN3A CASR GRIK4 TAS1R3 GRIA4 GABBR2 TAS1R2 TAS1R1 GRIK1 GRM7 GRIK3 NPR2 GRM6 GRM2 GRID1 GRIN2B
GRIN2C GRIN2D GABBR1 GUCY2F GRM3 GRM5 GRIA2 GRIN1 NPR3 GRM4 GRIN2A GUCY2D NPR1 GRIN3B

Gene set: Periplasmic binding protein-like I
Link: https://www.ebi.ac.uk/interpro/entry/IPR028082
